Organism: Homo sapiens
Source: miEAA, NPInter mature

microRNAs (9):
- hsa-miR-1297
- hsa-miR-192-3p
- hsa-miR-215-5p
- hsa-miR-26a-2-3p
- hsa-miR-26b-3p
- hsa-miR-382-5p
- hsa-miR-4465
- hsa-miR-493-5p
- hsa-miR-543

microRNA set: HERC4
